Organism: Mus musculus
Source: Enrichr library Allen Brain Atlas
Set type: genes expressed above or below the brain average in a brain structure
Resource: http://www.brain-map.org/

Up-regulated or higher (301):
P2rx6, Nsun3, Gsr, Mrap2, Gen1, Slc45a4, Saxo6, Ufd1, Agtr2, Phospho1, Gas2, Ramac, Capn2, Hmgxb4, Eaf1, Crygn, Evpl, Il13ra2, C19ORF25, Tsen2, Tfpi2, Adcy4, Pkn3, Polg2, Mto1,
Tspo2, Nek3, Tnk2, Pgls, Hgsnat, Fbln7, Srgap1, Khk, Cdhr3, Tyw1, Cst8, Phox2b, Zfp654, F9, Glud1, Arhgap9, Tcf15, ZNF454, Fbxl18, Pthlh, Nrg3, Lss, Thrsp, Cgrrf1, Phf6,
Mthfd1l, Pigo, Iqcf5, Timm8a1, CST9L, Bcas1, Hbp1, Fap, Fbxo5, Lrp2bp, Cdx4, Has3, Sec13, Slc6a4, Rab38, Pfn3, Tmem126b, Epc2, Timm50, Vsx1, Asb13, Ccdc110, Gmds, Wdr59, Rasip1,
Cdca7, Barx1, Abca9, Zmym1, Irak3, Kif12, Peds1, Gem, S100b, Helq, Eif5a2, Tal2, Muc5b, Blvra, Itga2, Marveld3, Cops9, Chodl, Colec10, Zdhhc3, Traf3ip3, Hars1, Nrm, Fcer1a, Pard3b,
N4bp2, Tpra1, Surf2, Pglyrp2, Itgb1bp2, Mrps2, Ppl, Dmrt3, Glp2r, Hoga1, Nup42, Tmem86b, Klk14, Kazald1, Tnfsf13b, Srpra, Nipbl, Ctse, Lmod2, Rilp, Ak8, Pms2, Sftpc, Mrpl46, Trex2,
C17ORF99, Cgnl1, Irf1, Mucl3, Tgfbrap1, Samd4, Tnfrsf13b, Ublcp1, Scrt1, C2cd3, Rgr, Prr5l, Rbak, Nacc2, Usp25, Crisp2, Mrpl47, Jmy, Ggh, Reep4, Nhlrc3, Abca1, Tbc1d15, Nol9, Kcnq4,
Mtf2, Gemin7, Kctd10, Card9, Fermt3, Gcsh, Cblc, Tsen15, Megf11, Chst3, Spr, Hibch, Slc38a9, Rad1, Renbp, Gjb5, Glrx, H1f6, Ostf1, Smc1a, Top1mt, Ufm1, Gtpbp3, G6pc2, S100a3,
Erich1, Pigh, Ccdc77, Ints2, Rabl2, Senp5, Prps2, Vipr2, Serpine1, Coq10a, Triap1, Kcnj14, Prkcq, Dmp1, Orc5, C1ORF116, Dhx38, Ush2a, Zmat1, pc, Fut7, Fbxo40, Fnta, Tuft1, Anxa9,
Parp2, Uts2, Glyat, Foxd3, Adamtsl3, LOC728637, Pax8, Ncf1, Pemt, ZNF566, Asb17, Asah2, F10, Kcnrg, Glra4, Fhip2a, Ttc36, Krtdap, Cpvl, Cabp2, Lrrc26, Orc1, Haus3, Ctnnal1, Nectin4,
Ano7, Ppig, Cr2, Sla2, Bcl7b, Tlx1, Plcd4, Esrp2, Cfap184, P2ry2, Cast, Cep290, S1pr2, Rhbdd3, Fchsd2, Bpifc, Esyt1, Faf1, Scamp1, Evi2a, Fam8a1, Nif3l1, Kank4, Igsf10, Bet1l,
Mms22l, S100g, Mtap, Scaper, Cep152, Elmod2, Elmod3, Pstpip2, Cyb5r2, Jak1, Pigz, Il12rb2, Hspb2, Gjb1, Parva, Tmem207, Kcnj13, Cdk1, Adamts14, ZNF449, Rnaseh2a, Pcdhgb5, Als2, Sarm1, Gpr84,
Itga9, Clec4a2, Spdya, Sdr9c7, C2cd2, Ndufs6, Ino80d, Frat2, Xaf1, Cxcr6, Fbxo24, Fkbp7, Klhl6, Ube2l6, Sv2c, Dis3, Hat1, C5ORF47, Rpgrip1l, Rnaseh2b, Cdc25a, Hccs, Rrp36, Ptpmt1, Zdhhc1,
Fgf18

Down-regulated or lower (300):
Pou5f1, Lrrn2, Zdhhc11, Rgma, Pamr1, Dph3, Nfkbil1, Gria1, Cdca4, Ccnd1, C9ORF142, Cbx7, Phyh, Pcdhga11, Cdh11, Ndufa7, Dapp1, Mycbp, Adarb2, Gpr142, Lax1, Tdp1, Tnfsf4, Col25a1, Tmem47,
Fcgr2b, Cdc6, Ankrd1, Thsd4, Ripply2, Rpl3l, Krt17, Cbll1, Ccdc180, Or56a3, Rnf186, Adamtsl1, Kat8, Pfn4, Dnai3, Mrgprg, Meig1, Hspa2, Nt5dc3, TAS2R16, C1ORF95, Actn2, Arl15, Brip1, Aicda,
Cacna2d1, D2hgdh, Ncf2, Tph2, Steap3, Mbd6, Cndp1, Pdcd1, Or10q1, Ppef1, Rnpep, Krt6b, Cdh1, OR1L6, Tet2, Rhbdl1, Or5a1, Mfge8, Cpne2, Csf3r, Cideb, Sestd1, Rgs8, Bcl11a, KIAA1024L,
Cxadr, Slc35f1, Zfp667, Cntnap3, Nos3, Tpo, Zfp428, Slc13a2, Mpzl1, Card6, Ak4, Fam181b, Eps8l3, Or2b11, Cyyr1, Slc44a5, Rd3, Irx1, Fbxl16, Lrrc15, Pum2, Trmt1, Fosb, Or4k1, Nlrp12,
Agr2, Adam30, Sergef, Tmem64, RSPH3, Ebi3, Prox1, Tmem229a, Ltbp1, Gldc, Zw10, Tom1, Pth2r, Eef1b2, Hrh3, Mtch1, Astn1, Slc66a2, Col8a2, Npy, Pcca, Nek8, Toe1, Ube2z, Pcdhac1,
Nudt6, Tmem176b, Cox4i2, Cpne7, Dapl1, Irf8, Nell2, Gata3, Fbxw4, Bcl9, Spint2, Las1l, Tmem38a, Il20ra, Dusp2, Snca, Abl2, Serp2, Mcfd2, Bpifb2, Abca12, Agap2, Gnb4, Tlcd2, Rfx3,
Arid1b, Asnsd1, Samd5, Or2t6, Glce, Cgref1, Fads2, Fxyd1, Usp50, Wnt9a, Sp4, Xbp1, Tmem179b, Gnai2, Col4a1, Unc5d, Tlr9, DEFB116, Lcn6, Rras2, Cacna1e, Zfp36, Scn3b, Mesp2, Scn2a,
Ark2c, Gstm1, Acmsd, Ly6h, Sema6c, Ablim3, Hspa12b, Npas2, Mdm4, Pdzrn4, Cyp17a1, Myh13, Ramp2, Tmem171, Lingo2, Cby1, Ltbr, C14ORF119, Fos, Aass, Psmb10, Ldha, Gpr153, Igfbp3, Casp2,
Opn4, Poglut2, Fam117b, Grik5, Osgep, Ccdc138, C1ORF50, Sgsm2, Flrt1, Gucy1b1, Omp, Klrb1, Syce1, Fancl, Surf6, Cacnb3, Txn2, Ppic, Cpne5, Morn1, Ptprn2, Pdyn, Igsf8, Tnfaip8l1, Cpsf6,
Capsl, Suclg2, Tfap2d, Themis, Dcaf7, Cadm2, Slc7a13, Klf6, Hook1, Col8a1, Lrrc8d, Rpl30, Zer1, P2ry1, Tbc1d21, Csnk2a2, Kcna4, Trim8, Phf13, Id2, Chml, Slc1a5, P2rx2, Hpcal4, Vwa3a,
Osbpl3, Fzd2, C16ORF78, Rimklb, OR1S1, Kctd12, Tpsg1, Khsrp, Avpr1a, Drd1, Rnase9, Rbbp9, Lrfn5, Tmem109, Prph2, Rcn1, Wdr86, Galr2, Slc2a13, Sap30bp, Mc3r, Nlrc5, Lrrk2, Slc1a3, Klhdc8b,
Ifne, Gsx1, Otx1, Alg9, Pcdhga6, Rnf215, ZNF286A, Tgfb1, Cdc42ep4, Sec31b, C1qtnf6, Itgae, Il4ra, Rin1, Fam76a, Mmp16, Celf4, Stag3, Bex4, Tmem107, Crybb2, Serpinb11, Cxcr4, Tmed1, Fam120c

Gene set: mantle zone of r3Tr
